Relations of Homo sapiens LAIR1 in MSigDB transcription factor motif sets, through Pathway Commons

LAIR1 has its expression controlled by SPI1.